# type 1 diabetes mellitus 7

Organism: Caenorhabditis elegans
Source: Alliance of Genome Resources disease annotations
Evidence codes: IEA electronic annotation

A type 1 diabetes mellitus that has material basis in mutation of the locus at chromosome 2q31.

Associated genes (1):
- cnd-1 (Neurogenic differentiation factor 1): implicated via orthology, IEA based on Neurod1 (Mmu)

Identifier: DOID:0110746
Synonyms: IDDM7; insulin-dependent diabetes mellitus 7; T1D7
Parent terms: is a type 1 diabetes mellitus
